RELT (Homo sapiens): relations recorded in curated interaction databases

RELT interacts with ACOT7 (IntAct/BioGRID) [PMID 26186194, 28514442, 33961781]; ACVR2A (BioGRID) [PMID 33961781]; ADCY3 (BioGRID) [PMID 33961781]; AXL (BioGRID) [PMID 33961781]; C3orf52 (BioGRID) [PMID 33961781]; DDR1 (BioGRID) [PMID 33961781]; DNAJC13 (BioGRID) [PMID 33961781]; DPP8 (BioGRID) [PMID 33961781]; EDAR (BioGRID) [PMID 33961781]; ERBB2 (BioGRID) [PMID 33961781]; ERGIC2 (BioGRID) [PMID 33961781]; HEPACAM2 (IntAct/BioGRID) [PMID 26186194, 28514442, 33961781]; HGS (BioGRID) [PMID 33961781]; HNRNPCL1 (BioGRID) [PMID 33961781]; HNRNPH1 (BioGRID) [PMID 26760575]; IFNAR1 (BioGRID) [PMID 33961781]; IL17RD (IntAct/BioGRID) [PMID 28514442, 33961781]; IL4R (IntAct/BioGRID) [PMID 28514442, 33961781]; JAK1 (BioGRID) [PMID 33961781]; KCNE3 (BioGRID) [PMID 33961781]; KIR2DL1 (BioGRID) [PMID 33961781]; KIR2DL4 (BioGRID) [PMID 33961781]; LRP10 (BioGRID) [PMID 33961781]; MANSC1 (IntAct/BioGRID) [PMID 28514442, 33961781]; MAS1 (IntAct/BioGRID) [PMID 28514442, 33961781].
RELT interacts with MICB (BioGRID) [PMID 33961781]; MOV10 (BioGRID) [PMID 22658674]; MYADM (BioGRID) [PMID 33961781]; MYOF (BioGRID) [PMID 33961781]; NPTN (BioGRID) [PMID 33961781]; NRSN1 (BioGRID) [PMID 33961781]; NXF1 (BioGRID) [PMID 22658674]; OSMR (BioGRID) [PMID 33961781]; OXSR1 (IntAct/BioGRID) [PMID 26186194, 28514442, 33961781]; PCDHGC4 (BioGRID) [PMID 33961781]; PIK3R3 (BioGRID) [PMID 26186194]; PLCD3 (BioGRID) [PMID 33961781]; PLEKHH3 (BioGRID) [PMID 33961781]; PTPRD (BioGRID) [PMID 33961781]; PTPRF (BioGRID) [PMID 33961781]; RAB11FIP1 (IntAct/BioGRID) [PMID 26186194, 28514442, 33961781]; RAC1 (BioGRID) [PMID 31871319]; RELL1 (HPRD) [PMID 16389068]; RELL2 (IntAct/BioGRID) [PMID 28514442, 33961781]; RHBDF2 (BioGRID) [PMID 33961781]; RHOBTB3 (BioGRID) [PMID 33961781]; RHOC (BioGRID) [PMID 31871319]; RHOJ (BioGRID) [PMID 31871319]; RNF149 (BioGRID) [PMID 33961781]; RNF185 (BioGRID) [PMID 32738194].
RELT interacts with RNF213 (BioGRID) [PMID 33961781]; RUSF1 (IntAct/BioGRID) [PMID 28514442, 33961781]; SHMT2 (BioGRID) [PMID 22658674]; SLC12A7 (BioGRID) [PMID 33961781]; SLC31A1 (BioGRID) [PMID 33961781]; STK39 (IntAct/BioGRID/HPRD) [PMID 16530727, 26186194, 28514442, 33961781]; TGFBR2 (IntAct/BioGRID) [PMID 26186194, 28514442, 33961781]; TNFRSF10A (BioGRID) [PMID 33961781]; TNFRSF10B (BioGRID) [PMID 33961781]; TPCN2 (IntAct/BioGRID) [PMID 28514442, 33961781]; TRAF1 (BioGRID) [PMID 11313261]; TRIM54 (BioGRID) [PMID 31391242]; WDR48 (BioGRID) [PMID 33961781]; ZNG1C (BioGRID) [PMID 33961781].